microRNA set: negative regulation of cartilage development (GO:0061037)
Species: Mus musculus
Database: miEAA, GO Annotations indirect mature

microRNAs (33):
mmu-miR-466k, mmu-miR-31-5p, mmu-miR-200a-3p, mmu-miR-15b-5p, mmu-miR-195a-5p, mmu-miR-1907, mmu-miR-1930-5p, mmu-miR-2136, mmu-miR-1a-3p, mmu-miR-23b-3p, mmu-miR-141-3p, mmu-miR-3473c, mmu-miR-199a-5p, mmu-miR-3102-3p, mmu-miR-322-5p, mmu-miR-497a-5p, mmu-miR-3093-5p, mmu-miR-335-3p, mmu-miR-145a-5p, mmu-miR-653-5p, mmu-miR-200c-3p, mmu-miR-3074-5p, mmu-miR-466i-5p, mmu-miR-495-3p, mmu-miR-15a-5p,
mmu-miR-136-5p, mmu-miR-1199-5p, mmu-miR-206-3p, mmu-miR-1192, mmu-miR-466l-5p, mmu-miR-23a-3p, mmu-miR-466d-5p, mmu-miR-16-5p
